Organism: Saccharomyces cerevisiae S288C
Source: Alliance of Genome Resources disease annotations
Evidence codes: IEA electronic annotation

Associated genes (2):
- GPA1 (guanine nucleotide-binding protein subunit alpha): implicated via orthology, IEA based on Gnai2 (Mmu)
- GPA2 (guanine nucleotide-binding protein subunit alpha): implicated via orthology, IEA based on Gnai2 (Mmu)

Disease: inflammatory bowel disease 12
An inflammatory bowel disease that has material basis in variation in the chromosome region 3p21.3.
Identifier: DOID:0110887
Synonyms: IBD12
Parent terms: is a monogenic disease; is a inflammatory bowel disease
